Organism: Drosophila melanogaster
Source: Gene Ontology annotations
Aspect: biological process
Evidence codes: IBA biological aspect of ancestor

Genes annotated directly (1):
- AdipoR (Adiponectin receptor): involved in, IBA

GO term: adiponectin-activated signaling pathway
The series of molecular signals initiated by adiponectin binding to its receptor on the surface of a cell, and ending with the regulation of a downstream cellular process, e.g. transcription.
Identifier: GO:0033211
Synonyms: adiponectin-mediated signalling pathway
Parent terms: is a hormone-mediated signaling pathway; is a cytokine-mediated signaling pathway
